Gene set: GASTRIC ADENOCARCINOMA
Species: Homo sapiens
Database: Enrichr library Jensen DISEASES Experimental 2025
Set type: genes associated with a disease
Resource: http://diseases.jensenlab.org/

Genes (13):
KRTCAP2 MTX1 SCAMP3 THBS3 EFNA1 FDPS CLK2 HCN3 MUC1 TRIM46 PKLR DPM3 SLC50A1
